# SP1 (Sp1 transcription factor)

Organism: Homo sapiens
Source: ChEA3 tissue library, skin
Content: genes co-expressed with the factor in samples of this tissue

Co-expressed genes (300):
ARHGAP32, WNK1, LRBA, LNPEP, CNOT1, VPS13D, KAT6A, ARHGEF12, MBNL3, RAPGEF5, KDM3A, CTNND1, TBC1D14, MYCBP2, DENND4C, DICER1, SYNE2, EP300, DIP2B, GTF2I, NSD1, STRN, GAB1, ANKHD1, UTRN,
AHR, TAOK1, WDFY3, ABCA12, MED13, RBL2, BLTP1, NIPBL, MACF1, TNKS2, CEP350, GAREM1, HUWE1, ALDH3A2, VAV3, CLASP1, MED13L, FAT2, DDX6, AKAP13, EPB41, ASH1L, PLXDC2, C1orf21, RALGAPA1,
DSC1, ATP11B, FHIP1A, SACK1B, TET2, ZNF460, USP24, MARF1, PHF3, PATJ, ANKRD17, PARD3, CHD8, SPG11, CBL, GATAD2B, ITSN2, QSER1, NEO1, HTT, MEF2A, RNF169, PNRC1, KIF13B, BRAF,
AHNAK, RALGAPA2, HERC1, ESYT2, GBP2, PTBP3, TCF20, AC069063.1, CRYBG3, KDM7A, ITPR2, DSP, ZFYVE9, AIG1P1, DDX17, PIK3C2A, KIAA1671, DSC3, SPEN, HECTD1, AHNAK2, MTUS1, FRMD4B, ELK4, SMG1,
DMXL1, WDR33, TOP2B, PDPK1, ARFGEF2, MPEG1, MEGF9, AFDN, RANBP2, NEBL, PTPN3, BPTF, RBM33, ATG2B, TCP11L2, CRYBG1, PDK3, PARM1, AC104058.1, N4BP1, NOTCH2NLA, RP11-155N3.4, KDM1B, RALGAPB, ERAP1,
AFF4, TRIP12, HIVEP1, KLHL11, RP11-797J4.1, PRRC2C, PPP1R12B, ACVR1B, SIGLEC6, MTMR3, EIF4EBP2, CCDC3, ENSA, RESF1, ARHGAP5, BTAF1, LATS1, ATXN7, SESN3, HECTD4, KMT2A, PCM1, WDR26, UBR5, FRYL,
DENND11, RP11-797H7.1, NR2C2, KDM3B, KMT2C, NFATC3, KTN1, PPP4R3B, CSF1R, RAPH1, CREG1, UBN2, KMT2D, TMEM131, PRKCH, FKBP1AP2, SPTAN1, ICE1, NR3C2, FOXN3, FLG2, PDS5A, GAS7, GNA13, ACP3,
SEMA4A, CASP14, WDR7, PBRM1, RPS6KA3, ZNF609, TRIM29, PIK3R1, METTL21AP1, RFX7, SPAG9, RELCH, IL16, CELSR2, NCOR1, AP1G1, DOP1A, ZBTB37, CDON, WAPL, KIF1B, ZZEF1, SON, AKAP11, MTMR12,
DUSP16, IDE, TMEM164, SGPP2, MIB1, NBPF19, PIK3C2G, SOS1, NCKAP1, RCOR1, SETD5, WASF2, IFFO2, SETX, SETD2, GRK3, TPR, CD74, SP3, U51561.1, USP25, UBXN7, TXNIP, ATP13A4, ATXN1L,
IVNS1ABP, TP63, KIAA1217, LDLRAD4, MRPL42P6, CLASP2, MTSS1, LRIG3, SMCHD1, DIAPH2, KLF13, VPS13A, BTBD3, EXOC6B, CDK12, MCC, RAB27B, SMG1P3, CEP192, PTPN13, BRWD1, KCTD12, RELL1, PDCD6IP, TRAPPC10,
ESRP1, POF1B, NUMA1, DOCK1, MON2, ITPR1, ELF1, MED14, BCL2, PCNX1, AC021106.1, NECTIN1, CASZ1, PPP1R13B, ARHGEF37, HLA-DQB2, SACK1F, CD207, PRR14L, TNFSF10, LMTK2, RP11-17P16.2, SRRM2, SF3B1, SNRK,
B4GALNT2, SIK2, PKP1, DYRK1A, SPTBN2, LGR4, NDUFB4P6, MAP3K2, TRIM33, PDE7A, RLF, TLR1, MTRNR2L1, NUFIP2, SMG1P1, GULOP, TRRAP, SH3GLB1, SUN1, PANK3, JMJD1C, CXADR, RLIM, ATF7, PCGF3
